microRNA set: cyclic nucleotide transport (GO:0070729)
Species: Homo sapiens
Database: miEAA, GO Annotations indirect mature

microRNAs (26):
hsa-let-7b-5p hsa-miR-1-3p hsa-miR-125b-5p hsa-miR-1291 hsa-miR-1323 hsa-miR-134-5p hsa-miR-145-5p hsa-miR-16-5p hsa-miR-1825 hsa-miR-199a-5p hsa-miR-199b-5p hsa-miR-224-5p hsa-miR-23b-3p hsa-miR-3180-5p hsa-miR-339-5p hsa-miR-345-5p hsa-miR-361-3p hsa-miR-5195-3p hsa-miR-520d-5p hsa-miR-524-5p hsa-miR-548o-3p hsa-miR-5582-3p hsa-miR-615-3p hsa-miR-7-5p hsa-miR-9-5p
hsa-miR-98-5p
